# Paramedian lobule, granular layer

Organism: Mus musculus
Source: Enrichr library Allen Brain Atlas
Set type: genes expressed above or below the brain average in a brain structure
Resource: http://www.brain-map.org/

Up-regulated or higher (301):
Ca4, Unk, Kndc1, Dkk4, Pla2g2f, Stk32b, Slc9a5, Cdon, Ciz1, Morc4, Snrk, Gna13, Man2a2, Psd2, Tmem89, Als2, Incenp, Smarcd2, Card6, Hif3a, Tbx10, Otog, Ptch1, Adcy10, Zfp687,
Pappa2, Six2, Zcchc8, Ms4a13, Spatc1, Slc35c1, Zbtb46, Pon3, B3gnt5, Tmem145, Trpc3, Homer3, Syvn1, Grm4, Etv4, Cd300a, Zfp488, Cherp, Tex13a, Metrn, Tmem234, Cnksr3, Nat8b-ps, Rgl3, St3gal2,
Fem1c, Stap2, Galnt13, Vav3, Phc2, Arhgap5, Chn2, Hsd11b1, Fam107a, Treml1, Mesp2, Phf3, Iglon5, Arhgap33, Asph, Pcgf2, H4c16, Rtel1, Lfng, Rhod, Atp2a3, Kcnc1, Astn2, Il2rb, Lgi4,
Reln, Trim3, Trip13, Ildr1, Ptprb, Specc1, Kcnk1, Bdkrb1, C9ORF131, Srgap2, Pkp3, Or51b6, Ephx3, Tmem91, Camkk2, Exph5, Ptprr, Casq2, Neurod1, Rims2, Zic1, C14ORF39, Grik2, Cdc42ep4, Dnm3,
St8sia2, Pitpnm1, KIAA0247, Nrtn, Ablim1, Fam107b, Appl2, Creg1, Hbegf, Plxdc1, Timp4, Wnt3, Stk17b, Dusp5, Piwil4, Ttll5, Gdf10, Prdm16, Tmem177, Mtus1, Papss2, Cbln1, B3galnt2, Rnf43, Hipk2,
Chd7, Dido1, Pcp2, Ptprm, Selenom, Ntn1, Gpr63, Pogk, Stk36, Nckap5, Gprc5c, Nfe2, Apex2, Pde5a, Col18a1, Zfp36l1, Htr1b, Pycr1, Mdk, Itpripl2, Fundc2, Nbr1, Paqr6, Or4e2, Pla2g2e,
Pepd, Pcsk4, Rhbdd1, Inpp5b, Slc13a2, KIAA2026, Btg1, Nobox, Cadm3, Kiss1r, Slc40a1, Cbln3, Pcdhgc3, Tspan4, Dgkd, Ptprc, Ubn2, Mpzl1, Cep295nl, Hcn4, Pomc, Triobp, Pax3, Syne1, Smc6,
Atxn7l1, Arap1, Tex261, Myh9, Pex10, Krt4, Grin2c, Lgr6, Isx, C3ORF58, Rasal3, Cep72, Sned1, Fgf7, Serpinb9, Tjp2, Or4k1, Cep76, Vwa5b1, Pim1, Pcdhga8, Zic2, Kitl, Mlph, Fam117a,
Plcb3, Grid2, Odf2, Foxd3, Pbk, Acot2, Rai2, Gfm2, Vim, Adck2, Dao, Calb2, Tmem154, Prex2, Ankrd53, Icmt, Os9, Saxo2, Dpf3, Mmp24, Acsbg1, Krt5, Mpp7, Taf4b, Ambn,
Opn3, Ptpmt1, Kcnn3, Nkain4, Nipal4, Slc12a7, LOC100507656, Coro2b, Dap, Gal3st3, Pcsk6, SLCO1A2, Impdh1, Pspc1, Ppp6r2, CLCA4, A2m, Atp2b3, Patl1, Lhx1, Tnc, Cdh15, Ntn3, C6ORF136, C7ORF62,
Rps6ka1, Lin7a, Gng13, MORC2, Kank2, Selenon, Snai1, Frs2, Wdr36, Rdh11, Rundc3b, Hepacam, Robo4, Erc1, Calcrl, Prpf38b, Mmp25, Plekhg6, Clec16a, Ptprz1, Lgr4, Slc4a4, Git2, Cd79b, Glipr1l2,
Nfia, Arhgap31, Rnf19b, Slc1a6, C15ORF41, Cdt1, Mst1r, Lrrc18, Aff1, Pelp1, Phactr4, Hopx, Foxa2, Atn1, Fbxl18, C1ORF21, Them4, Mybpc3, Slc22a4, ZNF717, Cyth3, Kcnt1, Strn3, Max, Slc9a3,
Il16

Down-regulated or lower (300):
Abcd1, Actl6b, Actr10, Adck1, Adh5, Agpat4, Akap11, Akt1, Amotl1, Anapc5, Ankrd11, Ankrd6, Ap2m1, Apc, Apc2, Hap1, Arf5, Armcx2, Arvcf, Atg5, Atp13a2, Atp5mf, Atp6v1a, Atp8a2, Atp8b2,
Atxn7l3, B3galnt1, Bin1, Blvra, Bmpr2, Bscl2, Btrc, C3ORF67, C8ORF34, Cacna1h, Cacna2d1, Camkk1, Camta1, Capn7, Carmil3, Cbln2, Ccdc124, Ccdc81, Cd200, Cdk9, Cer1, Chd5, Chrna2, Chst1, Churc1,
Clta, Cmas, Col16a1, Col24a1, Col6a2, Copg2, Cox19, Cox4i1, Cox7a2, Cox7a2l, Cpne6, Cpsf2, Creg2, Crtac1, Csmd3, Csnk1e, Cyp51, Dbnl, Ddhd1, Dennd1b, Cit, Dhx9, Dnajc21, Dnajc24, Dpysl2,
Dpysl5, Drc3, Dync1h1, Dynll1, Eef1b2, Eif2b5, Eif3d, Elp3, Eml2, Enah, Ep400, Erap1, Erbb4, Erh, Erlin1, Evl, Exosc5, Fam50a, Fam98c, Fbxl2, Fbxo25, Fbxo3, Fcho1, Fdps, Flot2,
Frat1, Fsd1, Fstl5, Fto, Gabra3, Galntl6, Gjb3, Gpc1, Gps1, Gpx4, Gtpbp4, H2az1, Hdac11, Hdac3, Hdac5, Hectd2, Hirip3, Hk1, Hs6st2, Hsf4, Ica1l, Ids, Ift172, Ipo4, Irx3,
Jam3, Keap1, Kidins220, Kif1a, Klhdc8a, L1cam, Lmna, Lrp11, Lrp3, Lrrc7, Lsm14a, Lss, Lta4h, Ly6h, Mapk11, Mapk8ip3, Marcksl1, Matk, Megf8, Mest, Mmachc, Mospd3, Pfn2, Mycbp2, Nap1l2,
Ndufb9, Necab2, Neto1, Nfrkb, Nipal3, Nme5, Noc3l, Nol6, Nop56, Nova1, Nrsn1, Nsfl1c, Nsun2, Ntpcr, Nxf1, Oaz1, Obi1, Olfm2, Oprl1, Oscp1, Pafah1b2, Pak3, Pam, Pcdh11x, Pcsk1n,
Pcsk2, Pfdn5, Pgrmc1, Phax, Phka2, Phlpp2, Pip4p1, Plcl1, Pld3, Plekhb2, Pnma8b, Ppia, Ppp1r1a, Prelid1, Psma6, Psma7, Ptprn, Rab27b, Ralyl, Rars1, Rasgrf1, Rasgrf2, Rcn2, Rdx, Rerg,
Resp18, Rgs17, Rgs4, Rhob, Robo1, Rpap3, Rpf2, Rpl10, Rpl23, Rpl24, Rpl27a, Rpl35a, Rpl37a, Rpl5, Rpl6, Rpl7a, Rpl8, Rps11, Rps14, Rps16, Rps23, Rps24, Rps28, Rps6, Rps8,
Rsad1, Rtn3, Sart3, Scarb2, Scoc, Sdf4, Sema6a, Sgsm1, Sh3glb2, Shc3, Shoc2, Slc22a17, Slc25a11, Slc25a12, Slc30a9, Slc6a7, Smurf1, Snapc1, Snca, Sntg1, Sod1, St3gal1, Stard4, Stau2, Stk32c,
Stmn1, Stx16, Stxbp6, Sult4a1, Sumo1, Tbc1d14, Tcea2, Tceal6, Tceal9, Tdrd7, Tfcp2, Thap4, Tmeff1, Tmem150a, Tmem179, Tmem59, Tmod2, Tor1aip2, Tppp, Tra2b, Trerf1, Trex1, Trim2, Trim63, Tro,
Trp53bp1, Ttc3, Ttc7, Tubb2a, Txndc5, Uchl1, Ugdh, Uqcrc1, Usp11, Vamp5, Vcp, Vgf, Vsnl1, Vstm2b, Wdr35, Wdr47, Wdr6, Wrnip1, Ylpm1, Zdbf2, Zfp365, Zfp523, Zfyve16, ZNF483, Zwint
